deoxyribonuclease activity (GO:0004536)
Caenorhabditis elegans, WormEnrichr library Coexpression Predicted GO Molecular Function 2018

Set type: genes predicted for the term from their co-expression with genes already linked to it

Genes (67):
pgs-1, nap-1, daz-1, plp-1, tdpt-1, cpna-3, ari-1.4, C01G5.5, rab-10, cku-70, dscc-1, ced-9, B0207.6, ssup-72, lcmt-1, aap-1, tbp-1, cdc-6, pie-1, cic-1, ate-1, zhit-1, mdt-10, ska-1, F55A11.4,
ubc-20, air-1, fsn-1, R05D3.8, him-3, fem-2, parg-2, gtf-2H3, daf-18, wee-1.3, cdc-7, gphr-1, T07F8.4, rde-4, bath-44, pri-2, aph-1, pos-1, pig-1, bath-41, scc-1, rfc-3, drsh-1, sir-2.4, pmlr-1,
lin-54, F52C6.3, brc-1, flad-1, rab-33, F52B5.2, F44B9.8, rcq-5, mes-4, ZK973.1, nfx-1, rpb-3, cul-2, mre-11, pot-1, ddb-1, gld-3
